# progressive familial intrahepatic cholestasis 2

Organism: Xenopus laevis
Source: Alliance of Genome Resources disease annotations
Evidence codes: IEA electronic annotation

A progressive familial intrahepatic cholestasis characterized by autosomal recessive inheritance that has material basis in mutation in the ABCB11 gene on chromosome 2q31.

Associated genes (1):
- abcb11.2.S (ATP binding cassette subfamily B member 11, gene 2 S homeolog): implicated via orthology, IEA based on ABCB11 (Hsa)

Identifier: DOID:0070222
Synonyms: BSEP deficiency; PFIC2; progressive familial intrahepatic cholestasis type 2
Parent terms: is a autosomal recessive disease; is a progressive familial intrahepatic cholestasis
